Pou2f1 (POU domain, class 2, transcription factor 1) (part 2 of 3)
Mus musculus, TFLink, small- and large-scale evidence

Targets, continued:
Gnb1l, Gnb2, Gnb3, Gne, Gng5, Gng7, Gngt2, Gnl1, Gnl2, Gnl3, Gnpat, Gnpda1, Gnpnat1, Gnptg, Gnrh1, Gnrhr, Golga1, Golga2, Golga3, Golga4, Golga5, Golga7, Golim4, Golm2, Golph3,
Golph3l, Golt1b, Gon7, Gopc, Gorab, Gorasp1, Gorasp2, Gosr1, Gosr2, Got1, Got2, Gp9, Gpaa1, Gpalpp1, Gpam, Gpank1, Gpatch1, Gpatch11, Gpatch2, Gpatch2l, Gpatch3, Gpatch4, Gpatch8, Gpbp1, Gpbp1l1,
Gpc2, Gpc5, Gpcpd1, Gpd1l, Gpi1, Gpkow, Gpn1, Gpn2, Gpn3, Gpr107, Gpr108, Gpr132, Gpr137c, Gpr146, Gpr155, Gpr171, Gpr176, Gpr18, Gpr19, Gpr3, Gprasp3, Gps1, Gps2, Gpsm2, Gpx1,
Gpx4, Gramd1a, Gramd1b, Gramd4, Grap2, Grb2, Grcc10, Grhl1, Grhpr, Gripap1, Grk4, Grk6, Grn, Grpel1, Grpel2, Grsf1, Grwd1, Gse1, Gsk3a, Gskip, Gsn, Gspt1, Gss, Gsta4, Gstcd,
Gstk1, Gstm4, Gsto2, Gstp1, Gstt2, Gstz1, Gsx1, Gtf2a1, Gtf2a2, Gtf2b, Gtf2e1, Gtf2e2, Gtf2f1, Gtf2f2, Gtf2h1, Gtf2h3, Gtf2h4, Gtf2h5, Gtf2i, Gtf2ird2, Gtf3a, Gtf3c1, Gtf3c2, Gtf3c5, Gtf3c6,
Gtpbp1, Gtpbp10, Gtpbp2, Gtpbp3, Gtpbp4, Gtpbp6, Gtpbp8, Gtse1, Gucd1, Guf1, Guk1, Gxylt1, Gyg1, Gypc, Gys1, Gzf1, Gzmb, H13, H1f3, H1f8, H2-DMb2, H2-Eb1, H2-K1, H2-Q4, H2-T24,
H2ac11, H2ac12, H2ac13, H2ac18, H2ac20, H2ac21, H2ac22, H2ac23, H2ac25, H2ac4, H2ac6, H2ac7, H2ac8, H2aj, H2ax, H2az2, H2bc12, H2bc14, H2bc18, H2bc21, H2bc22, H2bc4, H2bc7, H2bc9, H3-3a,
H3c2, H4c1, Habp4, Hacd2, Hacd4, Hacl1, Hadh, Hadha, Hadhb, Hagh, Haghl, Harbi1, Hars1, Hars2, Haspin, Hat1, Haus1, Haus2, Haus3, Haus4, Haus5, Haus6, Haus7, Haus8, Havcr2,
Hax1, Hbp1, Hccs, Hcfc1, Hcfc2, Hcn3, Hcst, Hdac1, Hdac10, Hdac4, Hdac5, Hdac6, Hddc2, Hddc3, Hdgf, Hdhd2, Hdhd3, Hdhd5, Hdlbp, Heatr1, Heatr5b, Heatr6, Heca, Hectd3, Hectd4,
Heg1, Helb, Hells, Helq, Helz2, Hemk1, Hemk2, Hepacam2, Herc1, Herc2, Herc3, Herc4, Herpud1, Herpud2, Hes1, Hes6, Hexa, Hexb, Hexd, Hexim1, Hexim2, Hey2, Hgs, Hgsnat, Hhex,
Hibch, Hic2, Hid1, Hif1a, Higd2a, Hikeshi, Hilpda, Hinfp, Hint1, Hint3, Hip1, Hipk1, Hipk2, Hira, Hirip3, Hist1h2ap, Hivep3, Hjurp, Hk1, Hk2, Hlf, Hltf, Hmbox1, Hmbs, Hmces,
Hmg20a, Hmg20b, Hmga1, Hmgb1, Hmgb2, Hmgb3, Hmgcl, Hmgcr, Hmgn2, Hmgxb3, Hmmr, Hmox1, Hmox2, Hnrnpa2b1, Hnrnpa3, Hnrnpab, Hnrnpc, Hnrnpd, Hnrnpf, Hnrnph1, Hnrnph2, Hnrnph3, Hnrnpk, Hnrnpl, Hnrnpm,
Hnrnpu, Hnrnpul1, Hnrnpul2, Homer3, Hook1, Hook2, Hook3, Hopx, Hormad2, Hoxa1, Hoxa3, Hoxa5, Hp1bp3, Hpcal1, Hpf1, Hpn, Hps1, Hps4, Hps5, Hps6, Hras, Hrob, Hs1bp3, Hs3st3b1, Hs6st1,
Hsbp1, Hscb, Hsd11b1, Hsd17b10, Hsd17b12, Hsd17b4, Hsd17b7, Hsdl1, Hsdl2, Hsf1, Hsf2bp, Hsp90aa1, Hsp90ab1, Hsp90b1, Hspa13, Hspa2, Hspa4, Hspa4l, Hspa5, Hspa8, Hspa9, Hspb6, Hspb7, Hspbap1, Hspbp1,
Hspd1, Hspe1, Hspg2, Hsph1, Htatip2, Htatsf1, Htr2b, Htra2, Huwe1, Hyal2, Hyal3, Hycc1, Hycc2, Hykk, Hyls1, Hyou1, Hypk, Iah1, Iars1, Iars2, Iba57, Ica1, Ice1, Icmt, Id1,
Id3, Idh1, Idh2, Idh3a, Idh3b, Idh3g, Idnk, Ids, Idua, Ier2, Ier5, Ier5l, Iffo1, Iffo2, Ifi209, Ifi27l2a, Ifi35, Ifih1, Ifit1, Ifit1bl2, Ifit2, Ifnar1, Ifng, Ifngr1, Ifngr2,
Ifrd1, Ifrd2, Ift122, Ift140, Ift172, Ift20, Ift22, Ift27, Ift43, Ift46, Ift52, Ift54, Ift57, Ift70a1, Ift70b, Ift74, Ift80, Ift81, Ift88, Iftap, Igbp1, Igf1r, Igf2r, Ighmbp2, Ighv1-67,
Ik, Ikbip, Ikbkb, Ikbke, Ikbkg, Ikzf3, Ikzf5, Il10rb, Il12rb1, Il15ra, Il16, Il17rd, Il18rap, Il1rap, Il1rl1, Il2, Il21, Il21r, Il2ra, Il2rb, Il2rg, Il3, Il3ra, Il4, Il4i1,
Il4ra, Il5, Il6st, Il9r, Ilf2, Ilf3, Ilk, Ilkap, Ilrun, Immp1l, Immp2l, Immt, Imp4, Impa1, Impa2, Impact, Impdh1, Inafm2, Inca1, Incenp, Ing1, Ing2, Ing3, Ing4, Ing5,
Inhca, Inip, Inka2, Ino80, Ino80b, Ino80d, Ino80e, Inpp1, Inpp4a, Inpp4b, Inpp5a, Inpp5b, Inpp5e, Inpp5k, Insig1, Insig2, Ints1, Ints10, Ints11, Ints12, Ints13, Ints14, Ints2, Ints3, Ints4,
Ints5, Ints6, Ints7, Ints9, Ip6k1, Ip6k2, Ipmk, Ipo11, Ipo13, Ipo4, Ipo5, Ipo7, Ipo8, Ipo9, Ipp, Ippk, Iqcc, Iqcg, Iqch, Iqck, Iqgap1, Iqgap2, Iqgap3, Iqsec1, Irag2,
Irak1, Irak1bp1, Irak2, Irak3, Ireb2, Irf2, Irf2bp1, Irf2bp2, Irf2bpl, Irf3, Irf4, Irf6, Irf8, Irf9, Irgm1, Irgq, Irs2, Irx2, Isca1, Isca2, Iscu, Isg15, Isg20, Isg20l2, Isl2,
Isoc1, Isoc2a, Isoc2b, Ist1, Isy1, Isyna1, Itch, Itfg1, Itfg2, Itga2b, Itga8, Itga9, Itgal, Itgax, Itgb1bp1, Itgb2, Itgb3bp, Itk, Itm2b, Itm2c, Itpa, Itpk1, Itpka, Itpkb, Itpkc,
Itpr1, Itprip, Itsn1, Ivd, Ivns1abp, Iws1, Izumo1, Izumo4, Jag2, Jagn1, Jak2, Jarid2, Jkamp, Jmjd4, Jmjd6, Jmjd7, Jmjd8, Josd1, Josd2, Jpt1, Jtb, Jun, Junb, Jund, Jup,
Kank3, Kansl1, Kansl1l, Kansl2, Kansl3, Kars1, Kat14, Kat2a, Kat5, Kat6a, Kat6b, Kat7, Kat8, Katna1, Katnal1, Katnb1, Katnbl1, Katnip, Kbtbd11, Kbtbd2, Kbtbd3, Kbtbd4, Kbtbd6, Kbtbd7, Kbtbd8,
Kcnab3, Kcnc3, Kcnh2, Kcnh4, Kcnip2, Kcnj10, Kcnk7, Kcnn4, Kctd10, Kctd12, Kctd13, Kctd17, Kctd18, Kctd19, Kctd2, Kctd20, Kctd21, Kctd3, Kctd5, Kctd7, Kctd9, Kdelr1, Kdelr2, Kdelr3, Kdm1a,
Kdm1b, Kdm2b, Kdm3a, Kdm3b, Kdm4b, Kdm4c, Kdm4d, Kdm5a, Kdm5b, Kdm6a, Kdm7a, Kdsr, Keap1, Khdc4, Khdrbs1, Khnyn, Khsrp, Kiaa0100, Kiaa0895, Kidins220, Kif11, Kif13b, Kif14, Kif15, Kif16b,
Kif18a, Kif18b, Kif1b, Kif1c, Kif20a, Kif20b, Kif21b, Kif22, Kif23, Kif24, Kif2c, Kif3a, Kif3b, Kif3c, Kif5b, Kif5c, Kif9, Kifbp, Kifc1, Kifc2, Kifc5b, Kin, Kit, Kiz, Klc1,
Klc3, Klc4, Klf10, Klf13, Klf16, Klf2, Klf7, Klhdc1, Klhdc3, Klhdc4, Klhdc8b, Klhl10, Klhl11, Klhl12, Klhl18, Klhl20, Klhl21, Klhl22, Klhl24, Klhl25, Klhl26, Klhl28, Klhl35, Klhl36, Klhl42,
Klhl6, Klhl7, Klhl8, Klhl9, Kmt2a, Kmt2b, Kmt2e, Kmt5a, Knl1, Knop1, Knstrn, Kntc1, Kpna1, Kpna2, Kpna3, Kpna6, Kpnb1, Kptn, Kras, Kremen1, Kri1, Krit1, Krr1, Krtcap2, Ksr1,
Kti12, Ktn1, Kxd1, Kyat1, L3hypdh, L3mbtl2, Lacc1, Lactb2, Lag3, Lamp1, Lamp2, Lamtor2, Lamtor5, Lap3, Large2, Larp1, Larp1b, Larp4, Larp4b, Larp7, Lars1, Lars2, Las1l, Lats2, Lax1,
Lbh, Lbhd1, Lbr, Lca5, Lca5l, Lce6a, Lclat1, Lcmt1, Lcmt2, Lcn8, Lcorl, Ldah, Ldb1, Ldha, Ldhb, Ldlrap1, Lekr1, Lemd2, Lemd3, Leng8, Leprot, Letm1, Letmd1, Lfng, Lgals8,
Lgals9, Lgmn, Lgr4, Lhpp, Lhx2, Lias, Lig1, Lig4, Lilra6, Lima1, Lime1, Limk1, Limk2, Lims1, Lin28b, Lin37, Lin52, Lin54, Lin7b, Lin7c, Lin9, Lins1, Lipt1, Litaf, Lix1l,
Llgl1, Llph, Lman1, Lman2l, Lmbr1, Lmbr1l, Lmbrd1, Lmbrd2, Lmf1, Lmf2, Lmln, Lmna, Lmnb1, Lmnb2, Lmo2, Lmo4, Lmtk2, Lnpep, Lnpk, Lnx2, Lonp1, Lonp2, Lonrf1, Lpcat1, Lpcat3,
Lpcat4, Lpl, Lratd2, Lrba, Lrch3, Lrch4, Lrguk, Lrif1, Lrig1, Lrp10, Lrp11, Lrp6, Lrp8, Lrpap1, Lrr1, Lrrc14, Lrrc20, Lrrc24, Lrrc27, Lrrc28, Lrrc36, Lrrc40, Lrrc41, Lrrc45, Lrrc46,
Lrrc47, Lrrc51, Lrrc56, Lrrc57, Lrrc59, Lrrc61, Lrrc73, Lrrc8a, Lrrc8b, Lrrc8d, Lrrfip1, Lrrfip2, Lrriq3, Lrsam1, Lrwd1, Lsg1, Lsm1, Lsm10, Lsm11, Lsm12, Lsm14a, Lsm14b, Lsm2, Lsm3, Lsm4,
Lsm5, Lsm8, Lss, Lta, Lta4h, Ltbp2, Ltn1, LTO1, Ltv1, Luc7l, Luzp1, Ly96, Lyar, Lypla1, Lypla2, Lyrm1, Lyrm2, Lyrm4, Lyrm7, Lyrm9, Lyset, Lysmd1, Lysmd3, Lysmd4, Lyst,
Lzic, Lztfl1, Lztr1, Lzts3, M6pr, Maco1, Macrod1, Macrod2, Macroh2a1, Mad2l1, Mad2l1bp, Madd, Maea, Maf, Maf1, Mafa, Mafb, Maff, Mafg, Mafk, Mageb3, Maged2, Magoh, Magohb, Maip1,
Mak16, Malsu1, Malt1, Maml1, Man1a, Man1a2, Man1b1, Man1c1, Man2b2, Man2c1, Manba, Manbal, Manf, Map1a, Map1lc3b, Map1s, Map2k1, Map2k2, Map2k3, Map2k4, Map2k5, Map2k6, Map2k7, Map3k10, Map3k11,
Map3k14, Map3k2, Map3k3, Map3k4, Map3k7, Map3k8, Map4k1, Map4k2, Map4k4, Map4k5, Map6, Map7d1, Map9, Mapda, Mapk14, Mapk1ip1, Mapk3, Mapk6, Mapk7, Mapk8, Mapk8ip3, Mapk9, Mapkap1, Mapkapk2, Mapkapk3,
Mapkapk5, Mapkbp1, Mapre1, Mapre2, Mapre3, Marchf2, Marchf3, Marchf5, Marchf6, Marchf7, Marchf8, Marchf9, Marcksl1, Marf1, Mark2, Mark3, Mark4, Mars1, Mars2, Maskbp3, Masp2, Mast3, Mast4, Mastl, Mat2a,
Mat2b, Matcap1, Matr3, Mau2, Mavs, Max, Mbd2, Mbd4, Mbd5, Mbd6, Mbip, Mblac2, Mbnl1, Mbnl2, Mboat2, Mboat7, Mbtps1, Mcat, Mccc1, Mcee, Mcfd2, Mcl1, Mcm10, Mcm2, Mcm3,
Mcm4, Mcm7, Mcm8, Mcmbp, Mcoln1, Mcrip1, Mcrs1, Mctp2, Mcts1, Mcu, Mcur1, Mdc1, Mdfic, Mdh1, Mdh1b, Mdh2, Mdn1, Me2, Mea1, Meaf6, Meak7, Mecp2, Mecr, Med1, Med10,
Med11, Med12, Med15, Med16, Med17, Med18, Med19, Med20, Med21, Med22, Med24, Med25, Med26, Med27, Med28, Med29, Med30, Med31, Med4, Med6, Med7, Med8, Med9, Mef2a, Mef2b,
Mef2c, Mef2d, Megf8, Megf9, Meis1, Melk, Memo1, Men1, Mepce, Mesd, Metap1, Metap2, Metrn, Mettl1, Mettl13, Mettl14, Mettl15, Mettl17, Mettl18, Mettl2, Mettl21a, Mettl22, Mettl23, Mettl25, Mettl25b,
Mettl26, Mettl28, Mettl4, Mettl5, Mettl6, Mettl8, Mettl9, Mex3a, Mex3c, Mex3d, Mfap1a, Mfap1b, Mfap3, Mff, Mfge8, Mfhas1, Mfn1, Mfn2, Mfng, Mfsd1, Mfsd11, Mfsd2b, Mfsd8, Mga, Mgat1,
Mgat2, Mgat5, Mgme1, Mgmt, Mia2, Mia3, Mib1, Mib2, Micall2, Micos10, Micos13, Micu1, Micu2, Mid1ip1, Mideas, Midn, Mief1, Mief2, Mien1, Mier1, Mier2, Miga1, Miga2, Miip, Mims1,
Mims2, Mindy1, Mindy2, Mindy3, Mink1, Mipep, Mipol1, Mis12, Mis18a, Mis18bp1, Mitd1, Mitf, Mix23, Mkks, Mknk1, Mknk2, Mkrn1, Mks1, Mlec, Mlf2, Mlh1, Mlh3, Mllt1, Mllt10, Mllt3,
Mlst8, Mlxip, Mlxipl, Mmaa, Mmab, Mmachc, Mmadhc, Mmd, Mmgt1, Mms19, Mms22l, Mmut, Mnd1, Mnt, Moap1, Mob1a, Mob1b, Mob2, Mob3a, Mob3b, Mob4, Mocs1, Mocs2, Mocs3, Mogat1,
Mogs, Mok, Mon1a, Mon2, Morc3, Morf4l1, Morn1, Morn2, Morn4, Morn5, Mospd1, Mospd2, Mpc2, Mphosph10, Mphosph6, Mphosph8, Mphosph9, Mpi, Mplkip, Mpnd, Mpp7, Mprip, Mpv17, Mpv17l, Mpv17l2,
Mpz, Mpzl3, Mre11a, Mreg, Mrfap1, Mrgbp, Mrm1, Mrm3, Mrnip, Mroh1, Mrpl1, Mrpl10, Mrpl11, Mrpl12, Mrpl13, Mrpl14, Mrpl15, Mrpl16, Mrpl17, Mrpl18, Mrpl19, Mrpl2, Mrpl20, Mrpl21, Mrpl22,
Mrpl23, Mrpl24, Mrpl27, Mrpl28, Mrpl30, Mrpl32, Mrpl33, Mrpl34, Mrpl35, Mrpl36, Mrpl37, Mrpl39, Mrpl4, Mrpl40, Mrpl41, Mrpl42, Mrpl43, Mrpl44, Mrpl45, Mrpl46, Mrpl49, Mrpl50, Mrpl52, Mrpl55, Mrpl57,
Mrpl58, Mrpl9, Mrps10, Mrps11, Mrps12, Mrps14, Mrps15, Mrps16, Mrps17, Mrps18a, Mrps18b, Mrps18c, Mrps2, Mrps21, Mrps22, Mrps23, Mrps24, Mrps25, Mrps26, Mrps27, Mrps28, Mrps30, Mrps31, Mrps33, Mrps5,
Mrps7, Mrps9, Mrrf, Mrs2, Mrtfa, Mrto4, Msgn1, Msh2, Msh3, Msh6, Msi2, Msl1, Msl2, Msl3, Msmo1, Msn, Msrb1, Msto1, Mt1, Mta2, Mtarc2, Mtbp, Mtch1, Mtch2, Mtdh,
Mterf2, Mterf3, Mterf4, Mtf1, Mtf2, Mtfmt, Mtfp1, Mtfr1l, Mtfr2, Mtg1, Mtg2, Mthfd2, Mthfr, Mthfsd, Mtif2, Mtif3, Mtln, Mtm1, Mtmr1, Mtmr10, Mtmr12, Mtmr14, Mtmr2, Mtmr3, Mtmr6,
Mtmr9, Mtnap1, Mtor, Mtr, Mtres1, Mtrex, Mtrr, Mtss1, Mttp, Mtx3, Muc1, Mul1, Mus81, Mutyh, Mvb12a, Mvd, Mvk, Mxd1, Mxd3, Mxd4, Mxi1, Mybbp1a, Mybl2, Myc, Mycbp,
Mycbp2, Mycn, Myd88, Mydgf, Myef2, Myf5, Myg1, Myh10, Myh3, Myh4, Myh9, Myl12a, Myl4, Myl6, Myl6b, Mylip, Myo10, Myo1c, Myo1e, Myo1g, Myo7a, Myo9a, Myo9b, Myorg, Mypop,
Mysm1, Myzap, Mzf1, Mzt1, Mzt2, N4bp1, N4bp2l2, Naa10, Naa12, Naa15, Naa16, Naa20, Naa25, Naa30, Naa35, Naa38, Naa40, Naa50, Naa60, Nab2, Nabp1, Nabp2, Nacc1, Nadk, Nadsyn1,
Nae1, Naf1, Naga, Nagk, Naglu, Nagpa, Nampt, Nanos1, Nanos2, Nanp, Nap1l1, Nap1l4, Napa, Napb, Napepld, Napg, Narf, Nars1, Nars2, Nat10, Nat2, Nat8f1, Nat9, Naxd, Naxe,
Nbas, Nbeal1, Nbeal2, Nbn, Nbr1, Ncapg, Ncapg2, Ncaph, Ncaph2, Ncbp1, Ncbp2, Ncbp2as2, Ncbp3, Nceh1, Ncf1, Nck1, Nck2, Nckap1l, Nckap5l, Nckipsd, Ncln, Ncoa2, Ncoa4, Ncoa5, Ncor2,
Ncstn, Ndc1, Ndc80, Ndel1, Ndfip2, Ndor1, Ndrg1, Ndrg2, Ndrg3, Ndufa10, Ndufa11, Ndufa12, Ndufa13, Ndufa2, Ndufa3, Ndufa5, Ndufa6, Ndufa7, Ndufa8, Ndufa9, Ndufab1, Ndufaf1, Ndufaf2, Ndufaf3, Ndufaf4,
Ndufaf5, Ndufaf7, Ndufaf8, Ndufb10, Ndufb2, Ndufb3, Ndufb4, Ndufb5, Ndufb6, Ndufb8, Ndufb9, Ndufc1, Ndufc2, Ndufs2, Ndufs3, Ndufs4, Ndufs5, Ndufs7, Ndufs8, Ndufv1, Ndufv2, Ndufv3, Neb, Necap1, Necap2,
Nectin1, Nectin2, Nedd1, Nedd4, Nedd8, Nedd9, Neil1, Neil2, Nek1, Nek11, Nek2, Nek4, Nek6, Nek8, Nek9, Nelfa, Nelfb, Nelfe, Nemf, Nemp1, Nemp2, Net1, Neu1, Neu3, Neurl3,
Neurl4, Nf2, Nfat5, Nfatc2, Nfatc2ip, Nfatc3, Nfe2l1, Nfe2l2, Nfia, Nfic, Nfkb1, Nfkb2, Nfkbia, Nfkbib, Nfkbid, Nfkbie, Nfkbil1, Nfrkb, Nfs1, Nfu1, Nfx1, Nfxl1, Nfya, Nfyb, Nfyc,
Ngly1, Nherf1, Nhlrc1, Nhp2, Niban2, Nicn1, Nicol1, Nif3l1, Nifk, Ninj2, Ninl, Nip7, Nipa2, Nipal3, Nipsnap1, Nipsnap2, Nit1, Nit2, Nkap, Nkapd1, Nkg7, Nkiras1, Nkiras2, Nkrf, Nktr,
Nkx2-1, Nle1, Nlgn2, Nlk, Nlrc3, Nlrp3, Nmbr, Nmd3, Nme1, Nme2, Nme3, Nmnat1, Nmnat3, Nmrk1, Nmt1, Nmt2, Noa1, Noazfp, Nob1, Noc2l, Noc3l, Noc4l, Nol10, Nol11, Nol6,
Nol8, Nol9, Nolc1, Nom1, Nomo1, Nono, Nop10, Nop14, Nop16, Nop2, Nop53, Nop58, Nop9, Nopchap1, Nos2, Nosip, Notch1, Noxo1, Npas2, Npat, Npc1, Npc2, Npcd, Npdc1, Npepps,
Npl, Nploc4, Npm1, Nppc, Nprl2, Nprl3, Nptn, Nqo2, Nr1d1, Nr1d2, Nr1h2, Nr1h3, Nr2c2, Nr2c2ap, Nr4a1, Nr4a2, Nr6a1, Nras, Nrbf2, Nrdc, Nrf1, Nrg4, Nrip1, Nrm, Nrros,
Nrtn, Nrxn2, Nsa2, Nsd2, Nsd3, Nsdhl, Nsfl1c, Nsg2, Nsl1, Nsmaf, Nsmce1, Nsmce2, Nsmce3, Nsmce4a, Nsmf, Nsrp1, Nsun2, Nsun4, Nsun5, Nsun6, Nt5c2, Nt5c3, Nt5c3b, Ntan1, Nthl1,
Ntmt1, Ntn3, Nuak2, Nub1, Nubp1, Nubp2, Nubpl, Nucb1, Nucb2, Nucleolin, Nudcd2, Nudcd3, Nudt13, Nudt16l1, Nudt18, Nudt19, Nudt2, Nudt21, Nudt3, Nudt6, Nudt7, Nuf2, Nufip1, Nufip2, Numb,
Numbl, Nup107, Nup133, Nup153, Nup155, Nup188, Nup205, Nup210, Nup35, Nup37, Nup42, Nup43, Nup50, Nup54, Nup58, Nup85, Nup88, Nup93, Nus1, Nutf2, Nvl, Nwd1, Nxf1, Nxpe3, Nxt1,
Nyap1, Oard1, Oas1b, Oas1c, Oas3, Oat, Oaz1, Oaz2, Obsl1, Ocel1, Ociad1, Odad1, Odad3, Odad4, Odc1, Odf2, Odf2l, Odr4, Ofd1, Oga, Ogdh, Ogfod1, Ogfod2, Ogfr, Ogfrl1,
Ogg1, Ogt, Oit3, Ola1, Olr1, Oma1, Opa3, Opn3, Or10aa1, Or2t47, Or4c119, Or52h1, Orai1, Orai2, Orai3, Orc1, Orc2, Orc3, Orc4, Orc5, Orc6, Ormdl2, Ormdl3, Os9, Osbp,
Osbpl11, Osbpl2, Osbpl5, Osbpl7, Osbpl8, Osbpl9, Oser1, Osgep, Osgin2, Osr2, Ost4, Ostm1, Otos, Otub1, Otub2, Otud1, Otud3, Otud4, Otud5, Otud6b, Otud7b, Otulin, Otx1, Ovca2, Oxa1l,
Oxct1, Oxld1, Oxnad1, Oxr1, Oxsm, Oxsr1, P2rx3, P2rx4, P4ha1, P4hb, Pa2g4, Pabir1, Pabir2, Pabpc1, Pabpc4, Pabpn1, Pacc1, Pacrg, Pacrgl, Pacs1, Pacs2, Pacsin1, Pacsin2, Paf1, Pafah1b1,
Pafah2, Pag1, Pagr1a, Pagr1b, Paics, Paip2, Paip2b, Pak1, Pak1ip1, Pak2, Pak4, Pakap, Palb2, Pals1, Pam, Pan2, Pan3, Pank1, Pank2, Pank3, Pank4, Panx1, Paox, Papola, Papolg,
Papss1, Paqr3, Pard3, Pard6a, Pard6b, Parg, Park7, Parl, Parn, Parp10, Parp11, Parp2, Parp3, Parp4, Parp6, Parpbp, Pars2, Pask, Pate2, Patl1, Patz1, Pax6, Paxbp1, Paxip1, Pbk,
Pbld1, Pbld2, Pbrm1, Pbx2, Pbx3, Pbx4, Pcbp1, Pcbp2, Pcbp3, Pcca, Pccb, Pcdh8, Pced1a, Pcf11, Pcgf3, Pcgf5, Pcgf6, Pcid2, Pcif1, Pck2, Pcm1, Pcmt1, Pcmtd1, Pcmtd2, Pcna,
Pcnp, Pcnt, Pcnx3, Pcnx4, Pcsk7, Pcx, Pcyox1, Pcyox1l, Pcyt1a, Pdap1, Pdcd10, Pdcd11, Pdcd2, Pdcd2l, Pdcd4, Pdcd5, Pdcd6, Pdcd6ip, Pdcd7, Pdcl3, Pde11a, Pde12, Pde4a, Pde4b, Pde4d,
Pde4dip, Pde6d, Pde7a, Pde8a, Pde9a, Pdgfrb, Pdha1, Pdhb, Pdia3, Pdia4, Pdia5, Pdik1l, Pdk1, Pdk2, Pdk3, Pdlim5, Pdlim7, Pdp1, Pdp2, Pdpk1, Pdpr, Pdrg1, Pds5a, Pds5b, Pdss2,
Pdxdc1, Pdxk, Pdxp, Pdzd11, Pdzd8, Peak1, Pecr, Peds1, Pef1, Peli1, Pelo, Pelp1, Pemt, Pepd, Per1, Per2, Pes1, Pet100, Pet117, Pex1, Pex10, Pex11a, Pex11b, Pex11g, Pex12,
Pex14, Pex16, Pex19, Pex26, Pex3, Pex6, Pex7, Pfas, Pfdn2, Pfdn4, Pfdn6, Pfkfb2, Pfkfb4, Pfkl, Pfkp, Pfn4, Pgam1, Pgam5, Pgap2, Pgap3, Pgbd5, Pgd, Pgghg, Pgm1, Pgm2l1,
Pgm3, Pgp, Pgpep1, Pgrmc2, Pgs1, Phactr4, Phax, Phb1, Phb2, Phc2, Pheta1, Pheta2, Phf1, Phf12, Phf13, Phf19, Phf20, Phf20l1, Phf21a, Phf21b, Phf23, Phf5a, Phf6, Phf7, Phf8,
Phip, Phka2, Phkb, Phkg2, Phlda3, Phldb1, Phldb3, Phlpp1, Phospho1, Phospho2, Phrf1, Phtf1, Phtf2, Phyh, Pi4k2a, Pi4ka, Pias1, Pias2, Pias4, Picalm, Pick1, Pidd1, Pierce2, Piezo1, Piga,
Pigb, Pigc, Pigf, Pigg, Pigm, Pigo, Pigp, Pigs, Pigt, Pigu, Pigv, Pigyl, Pih1d1, Pih1d2, Pik3c2a, Pik3c3, Pik3ca, Pik3cd, Pik3cg, Pik3ip1, Pik3r1, Pik3r2, Pik3r4, Pik3r6, Pikfyve,
Pim2, Pim3, Pin1, Pin4, Pink1, Pinx1, Pip4k2a, Pip4k2b, Pip4k2c, Pip4p1, Pip5k1a, Pip5k1c, Pip5kl1, Pisd, Pithd1, Pitpna, Pitpnb, Pitpnc1, Pitpnm2, Pitrm1, Pitx3, Pkd1, Pkd1l2, Pkig, Pkm,
Pkmyt1, Pkn2, Pkn3, Pknox1, Pkp3, Pkp4, Pla2g12a, Pla2g15, Pla2g6, Plaa, Plag1, Plagl2, Plat, Plbd2, Plcb2, Plcb3, Plcb4, Plcl2, Pld2, Pld3, Plec, Plek, Plekha1, Plekha2, Plekha3,
Plekha4, Plekhb2, Plekhf2, Plekhg2, Plekhg5, Plekhh3, Plekhj1, Plekhm1, Plgrkt, Plin3, Plk3, Plk4, Plod3, Plp2, Plpp5, Plppr2, Plrg1, Plscr1, Plscr3, Plvap, Plxnc1, Plxnd1, Pmepa1, Pmf1, Pmm1,
Pmm2, Pmpca, Pmpcb, Pmvk, Pnisr, Pnkd, Pnkp, Pnn, Pno1, Pnp, Pnpla3, Pnpla6, Pnpla7, Pnpo, Pnpt1, Pnrc1, Pnrc2, Poc1a, Poc1b, Poc5, Podnl1, Pofut1, Pofut2, Pogk, Poglut1,
Poglut2, Pogz, Pola1, Pola2, Polb, Pold1, Pold2, Pold3, Poldip2, Poldip3, Pole, Pole3, Pole4, Polg, Polg2, Polh, Poli, Polk, Poll, Polm, Poln, Polq, Polr1a, Polr1b, Polr1c,
Polr1d, Polr1e, Polr1f, Polr1g, Polr1h, Polr1has, Polr2a, Polr2b, Polr2c, Polr2d, Polr2e, Polr2f, Polr2g, Polr2h, Polr2i, Polr2j, Polr2k, Polr2l, Polr2m, Polr3a, Polr3b, Polr3c, Polr3e, Polr3f, Polr3g,
Polr3gl, Polr3h, Polr3k, Polrmt, Pom121, Pomgnt1, Pomp, Pomt1, Pomt2, Pon2, Pop4, Pop5, Pop7, Popdc2, Por, Pot1a, Pot1b, Pou2af1, Pou2f1, Pou2f2, Ppa2, Ppan, Ppara, Ppard, Ppargc1b,
Ppat, Ppcdc, Ppfia1, Ppfia3, Ppfibp1, Pphln1, Ppib, Ppid, Ppie, Ppif, Ppig, Ppih, Ppil1, Ppil2, Ppil3, Ppil4, Ppil6, Ppip5k1, Ppip5k2, Ppm1a, Ppm1d, Ppm1f, Ppm1g, Ppm1k, Ppm1l,
Ppme1, Ppox, Ppp1ca, Ppp1cb, Ppp1cc, Ppp1r10, Ppp1r11, Ppp1r12b, Ppp1r12c, Ppp1r13b, Ppp1r13l, Ppp1r14a, Ppp1r14b, Ppp1r15a, Ppp1r15b, Ppp1r16a, Ppp1r16b, Ppp1r1b, Ppp1r21, Ppp1r3e, Ppp1r7, Ppp1r8, Ppp1r9a, Ppp2ca, Ppp2cb,
Ppp2r1a, Ppp2r2d, Ppp2r3a, Ppp2r3c, Ppp2r3d, Ppp2r5a, Ppp2r5b, Ppp2r5d, Ppp2r5e, Ppp3ca, Ppp3cb, Ppp3r1, Ppp4c, Ppp4r1, Ppp4r2, Ppp4r3a, Ppp4r3b, Ppp4r4, Ppp6c, Ppp6r1, Pprc1, Ppt1, Ppwd1, Pradc1, Praf2,
Pram1, Prc1, Prcc, Prcp, Prdm1, Prdm15, Prdm4, Prdm9, Prdx1, Prdx3, Prdx5, Preb, Prelid2, Prelid3b, Prep, Prepl, Prex1, Prf1, Prickle1, Prim1, Primpol, Prkab1, Prkaca, Prkacb, Prkag1,
Prkag2, Prkar1a, Prkar1b, Prkca, Prkcb, Prkce, Prkch, Prkci, Prkcsh, Prkd2, Prkdc, Prkn, Prkrip1, Prkx, Prmt2, Prmt3, Prmt5, Prmt6, Prmt7, Prmt9, Prorp, Prorsd1, Pros1, Proser3, Prox2,
Prpf18, Prpf19, Prpf3, Prpf31, Prpf38a, Prpf38b, Prpf39, Prpf4, Prpf40a, Prpf40b, Prpf4b, Prpf6, Prpf8, Prps1, Prps1l3, Prpsap1, Prpsap2, Prr13, Prr14, Prr14l, Prr15l, Prr3, Prrc1, Prrc2a, Prrc2c,
Prrg1, Prrg2, Prrt1, Prrx1, Prss36, Prxl2b, Psap, Psd4, Psen1, Psen2, Psenen, Psip1, Pskh1, Psma1, Psma2, Psma3, Psma4, Psma6, Psma7, Psmb2, Psmb3, Psmb4, Psmb5, Psmb6, Psmb7,
Psmb9, Psmc2, Psmc3ip, Psmc4, Psmc5, Psmc6, Psmd10, Psmd11, Psmd12, Psmd13, Psmd2, Psmd3, Psmd4, Psmd5, Psmd6, Psmd7, Psmd8, Psmd9, Psme1, Psme2, Psme3, Psme3ip1, Psme4, Psmf1, Psmg1,
Psmg2, Psmg4, Psph, Psrc1, Ptbp1, Ptbp3, Ptcd1, Ptcd2, Ptcd3, Ptdss2, Pten, Ptger1, Ptges2, Ptges3, Ptges3l, Ptgir, Ptgs1, Ptk2, Ptk2b, Ptk7, Ptma, Ptov1, Ptp4a1, Ptp4a2, Ptp4a3,
Ptpa, Ptpdc1, Ptpn1, Ptpn11, Ptpn12, Ptpn13, Ptpn18, Ptpn2, Ptpn22, Ptpn23, Ptpn3, Ptpn4, Ptpn5, Ptpn6, Ptpn7, Ptprc, Ptprj, Ptprs, Ptpru, Ptrh1, Ptrh2, Ptrhd1, Pttg1, Pum1, Pum2,
Pum3, Pura, Purb, Purg, Pus1, Pus3, Pusl1, Pwp1, Pwp2, Pwwp2a, Pwwp3a, Pxk, Pxmp4, Pxn, Pycr1, Pycr2, Pygb, Pygo2, Pym1, Pyroxd1, Qdpr, Qng1, Qpctl, Qrich1, Qsox1,
Qsox2, Qtgal, Qtman, Qtrt1, Qtrt2, R3hcc1l, R3hdm1, R3hdm2, Rab10, Rab11a, Rab11b, Rab11fip1, Rab11fip2, Rab11fip3, Rab12, Rab13, Rab14, Rab18, Rab1a, Rab1b, Rab22a, Rab28, Rab29, Rab2a, Rab2b,
Rab30, Rab35, Rab37, Rab39a, Rab3a, Rab3d, Rab3gap1, Rab3gap2, Rab3il1, Rab3ip, Rab40c, Rab43, Rab4b, Rab5a, Rab5b, Rab5c, Rab5if, Rab6a, Rab7, Rab8a, Rab8b, Rab9, Rabac1, Rabep1, Rabepk
